rostral parvocellular preoptic nucleus
Danio rerio, Alliance of Genome Resources curated wild-type expression

Diencephalic nucleus that is part of the preoptic area and is the anterior continuation of the caudal parvocellular preoptic nucleus and is ventral to the telencephalon. From Neuroanatomy of the Zebrafish Brain.

Identifier: ZFA:0000426
Synonyms: anterior parvocellular preoptic nucleus; rostral parvocellular preoptic nuclei
Parent terms: is a parvocellular preoptic nucleus; part of preoptic area
Aspect: zebrafish anatomy

Genes expressed here (56):
- anos1a (anosmin 1a): (Adult, RNA in situ) PMID:22472058
- anos1b (anosmin 1b): (Adult, RNA in situ) PMID:22472058
- ar (androgen receptor): (Adult, RNA in situ) PMID:18816841
- auts2a (activator of transcription and developmental regulator AUTS2 a): (Juvenile:Days 30-44, RNA in situ) PMID:28626003
- auts2b (activator of transcription and developmental regulator AUTS2 b): (Juvenile:Days 30-44, RNA in situ) PMID:28626003
- avp (arginine vasopressin): (Juvenile:Days 45-89, immunohistochemistry) PMID:18330923; (Juvenile:Days 30-44, immunohistochemistry) PMID:18330923; 1 more
- bpifcl (BPI fold containing family C, like): (Juvenile:Days 45-89, RNA in situ) PMID:28801581; (Adult, RNA in situ) PMID:28801581
- cadm1a (cell adhesion molecule 1a): (Adult, RNA in situ) PMID:18095341
- cadm1b (cell adhesion molecule 1b): (Adult, RNA in situ) PMID:18095341
- cadm2a (cell adhesion molecule 2a): (Adult, RNA in situ) PMID:18095341
- cadm2b (cell adhesion molecule 2b): (Adult, RNA in situ) PMID:18095341
- cadm3 (cell adhesion molecule 3): (Adult, RNA in situ) PMID:18095341
- calb2b (calbindin 2b): (Adult, immunohistochemistry) PMID:16320255
- cdnf (cerebral dopamine neurotrophic factor): (Juvenile:Days 30-44, RNA in situ) PMID:32631936
- crhb (corticotropin releasing hormone b): (Adult, RNA in situ) PMID:17436299
- crhbp (corticotropin releasing hormone binding protein): (Adult, RNA in situ) PMID:17436299
- cyp19a1b (cytochrome P450 family 19 subfamily A member 1b): (Juvenile:Days 30-44, immunohistochemistry) PMID:17937394; (Juvenile:Days 45-89, immunohistochemistry) PMID:17937394; 2 more
- dlx1a (distal-less homeobox 1a): (Adult, RNA in situ) PMID:32497078
- dlx2a (distal-less homeobox 2a): (Adult, RNA in situ) PMID:32497078
- dlx5a (distal-less homeobox 5a): (Adult, RNA in situ) PMID:32497078
- dlx6a (distal-less homeobox 6a): (Adult, RNA in situ) PMID:32497078
- dre-mir-222 (microRNA 222): (Adult, RNA in situ) PMID:17711588
- esr1 (estrogen receptor 1): (Adult, RNA in situ) PMID:12021076
- esr2a (estrogen receptor 2a): (Adult, RNA in situ) PMID:12021076
- esr2b (estrogen receptor 2b): (Adult, RNA in situ) PMID:12021076
- fgf3 (fibroblast growth factor 3): (Adult, RNA in situ) PMID:18666124
- fosab (Fos proto-oncogene, AP-1 transcription factor subunit b): (Adult, RNA in situ) PMID:40858777
- gad1b (glutamate decarboxylase 1b): (Adult, RNA in situ) PMID:19673006
- gad2 (glutamate decarboxylase 2): (Adult, RNA in situ) PMID:32497078
- hcrtr2 (hypocretin receptor 2): (Adult, RNA in situ) PMID:17941721
- htr1aa (5-hydroxytryptamine receptor 1A a): (Adult, RNA in situ) PMID:18839395
- htr1ab (5-hydroxytryptamine receptor 1A b): (Adult, RNA in situ) PMID:18839395
- id1 (inhibitor of DNA binding 1, HLH protein): (Adult, RNA in situ) PMID:26107416
- id2a (inhibitor of DNA binding 2a): (Adult, RNA in situ) PMID:26107416
- id3 (inhibitor of DNA binding 3): (Adult, RNA in situ) PMID:26107416
- id4 (inhibitor of DNA binding 4): (Adult, RNA in situ) PMID:26107416
- kcnk10a (potassium two pore domain channel subfamily K member 10a): (Adult, RNA in situ) PMID:29074372
- kiss1ra (KISS1 receptor a): (Adult, immunohistochemistry) PMID:31471710
- kiss1rb (KISS1 receptor b): (Adult, RNA in situ) PMID:21325050
- kiss2 (kisspeptin 2): (Adult, RNA in situ) PMID:21325050; (Adult, immunohistochemistry) PMID:32470472; 1 more
- mc4r (melanocortin 4 receptor): (Adult, RNA in situ) PMID:24085819
- mir34b (microRNA 34b): (Adult, RNA in situ) PMID:17711588
- mrap2a (melanocortin 2 receptor accessory protein 2a): (Adult, RNA in situ) PMID:24085819
- otpa (orthopedia homeobox a): (Adult, immunohistochemistry) PMID:24127437
- oxt (oxytocin): (Adult, immunohistochemistry) PMID:24127437
- prl2 (prolactin 2): (Adult, RNA in situ) PMID:19584915
- prok2 (prokineticin 2): (Adult, RNA in situ) PMID:20102264
- prr12a (proline rich 12a): (Adult, RNA in situ) PMID:38674426
- prr12b (proline rich 12b): (Adult, RNA in situ) PMID:38674426
- tac1 (tachykinin precursor 1): (Adult, RNA in situ) PMID:33763023
- tac3a (tachykinin precursor 3a): (Adult, RNA in situ) PMID:22430310
- th (tyrosine hydroxylase): (Juvenile:Days 30-44, RNA in situ) PMID:20017209
- th2 (tyrosine hydroxylase 2): (Adult, RNA in situ) PMID:20123022
- ucn1 (urocortin 1): (Adult, RNA in situ) PMID:17436299
- zbtb18 (zinc finger and BTB domain containing 18): (Adult, RNA in situ) PMID:26107416
- znf536 (zinc finger protein 536): (Adult, RNA in situ) PMID:38331943
